Gaucher Disease, Type 1
Homo sapiens, Enrichr library DisGeNET

Set type: genes associated with a disease
Resource: https://www.disgenet.org

Genes (14):
ACE, CD34, CHIT1, GBA1, GBA3, GJB2, HFE, LOC101060521, PLF, POLR3E, SCARB2, SNCA, TNF, UGCG
